GO term: coenzyme A transmembrane transport
Species: Xenopus laevis
Database: Gene Ontology annotations
Description: The process in which coenzyme A is transported across a membrane. Coenzyme A, 3'-phosphoadenosine-(5')diphospho(4')pantatheine, is an acyl carrier in many acylation and acyl-transfer reactions in which the intermediate is a thiol ester.
Identifier: GO:0035349
Synonyms: coenzyme A membrane transport
Parent terms: is a coenzyme A transport; is a purine-containing compound transmembrane transport
Child terms with annotated genes: mitochondrial coenzyme A transmembrane transport (1)
Aspect: biological process
Evidence codes: ISS sequence or structural similarity

Genes annotated directly (1):
- slc25a42.S (solute carrier family 25 member 42 S homeolog): acts upstream of or within, ISS
